Organism: Homo sapiens
Source: Harmonizome dataset Phosphosite Textmining Biological Term Annotations
Set type: biological term
Association: protein-biological term associations by occurrence of biological term in abstracts of publications describing phosphosite on protein
Measurement: association by text-mining

Genes (155):
MYL12B, MUC1, ANXA2, NDRG1, HSP90AB1, CSF1R, UHRF1, CFL1, RALB, LYN, PAK4, HSP90AA1, PIK3R2, MTSS1, STYK1, RRAD, NF2, EZR, GPI, YES1, MST1R, RB1, MTOR, TPM1, PPP2CA,
AURKA, CTTN, ELK1, TLN1, TJP1, TIAM1, NME1, DCD, VCL, STAT3, GSK3B, MAP2K1, RUNX2, NUAK1, PIK3R1, ABL1, VIM, PXN, MARCKSL1, CHUK, FSCN1, DNM2, KRT8, NME2, SNAI1,
ITGB1, MAP3K5, ALDOC, STMN1, LGALS3, PAK2, PPP1R13L, CDCP1, IKBKB, RAD17, CREB1, BIK, TAGLN2, MET, EIF4EBP1, CTNNB1, MARCKS, NFE2L2, RAF1, WWTR1, BCAR1, KARS1, SHC1, F3, SRC,
MAPK3, AURKB, ERBB2, MAP2K4, PPP2R5C, ENAH, RALGAPA2, SMAD3, AQP5, GP1BA, ERBB3, SKAP2, TGFBR2, ARHGDIB, CAV1, VASP, LIMK1, RPS6KB1, MAPK14, FYN, KSR1, PRKCD, TRIP6, H3C1, GSK3A,
SH3GL1, WASL, LIMK2, PTK2, CCDC88A, SMAD1, PHB1, SP1, ESR1, CDKN1B, CDH1, LASP1, PLCG1, BIRC5, PTK2B, MMP14, PPP1R1B, PGAM1, CRK, PRKAA1, ESPL1, TWIST1, HSPB1, PAK1, JAK1,
CASP8, ENG, USP4, PTEN, MAPK1, DLC1, GAB1, PTPN12, NME3, DYNLL1, PPP1R12A, TP53, AKT1, RELA, ERG, ATF4, SMAD2, FOXA2, LIMA1, JAK2, TNS3, SMAD5, WWOX, FOXO3, RICTOR,
EGFR, RPA2, ASAP3, MSN, SLC9A1

Gene set: metastasis
